upper jaw skeleton
Mus musculus, Alliance of Genome Resources curated wild-type expression

Identifier: EMAPA:17927
Parent terms: is a jaw skeleton; part of upper jaw
Child terms with annotated genes: maxilla (528); premaxilla (143)
Aspect: anatomical structure
Further genes annotated only to more specific terms: 613

Genes expressed here (14):
- Bmp4 (bone morphogenetic protein 4): (TS24, RNA in situ) PMID:14654219; (TS22, RNA in situ) PMID:14654219
- Dkk1 (dickkopf WNT signaling pathway inhibitor 1): (TS26, RNA in situ) PMID:38274045; (TS28, RNA in situ) PMID:38274045
- Dlx1 (distal-less homeobox 1): (TS23, RNA in situ) PMID:21267068
- Dlx5 (distal-less homeobox 5): (TS22, RNA in situ) PMID:14654219; (TS24, RNA in situ) PMID:14654219
- Grm4 (glutamate receptor, metabotropic 4): (TS23, RNA in situ) PMID:21267068
- Msrb3 (methionine sulfoxide reductase B3): (TS23, RNA in situ) PMID:21267068
- Msx1 (msh homeobox 1): (TS24, RNA in situ) PMID:14654219; (TS22, RNA in situ) PMID:14654219
- Pycr1 (pyrroline-5-carboxylate reductase 1): (TS23, RNA in situ) PMID:21267068
- Runx2 (runt related transcription factor 2): (TS24, RNA in situ) PMID:14654219; (TS23, RNA in situ) PMID:39831750; 2 more
- Scara3 (scavenger receptor class A, member 3): (TS23, RNA in situ) PMID:21267068
- Sost (sclerostin): (TS28, RNA in situ) PMID:38274045; (TS26, immunohistochemistry) PMID:21329818; 1 more
- Sp7 (Sp7 transcription factor 7): (TS22, RNA in situ) PMID:39831750; (TS21, RNA in situ) PMID:39831750; 1 more
- Tgfb1 (transforming growth factor, beta 1): (TS24, RNA in situ) PMID:2015789
- Tnfrsf19 (tumor necrosis factor receptor superfamily, member 19): (TS23, RNA in situ) PMID:21267068
